regulation of GTPase activity
Xenopus tropicalis, Gene Ontology annotations

Any process that modulates the rate of GTP hydrolysis by a GTPase.

Identifier: GO:0043087
Parent terms: is a regulation of hydrolase activity
Child terms with annotated genes: negative regulation of GTPase activity (1); positive regulation of GTPase activity (1)
Aspect: biological process
Evidence codes: ISS sequence or structural similarity

Genes annotated directly (1):
- popdc1 (popeye domain cAMP effector 1): acts upstream of or within, ISS

Further genes annotated to more specific terms (2):
- dvl2 (dishevelled segment polarity protein 2)
- sh3bp4 (SH3-domain binding protein 4)
